Organism: Drosophila melanogaster
Source: FlyEnrichr library GO Biological Process GeneRIF Predicted zscore
Set type: genes predicted for the term from their co-expression with genes already linked to it

Genes (128):
- eIF4E1 (eukaryotic translation initiation factor 4E1)
- chm (chameau)
- bin3 (bicoid-interacting protein 3)
- Nedd4 (Nedd4)
- del (deadlock)
- lok (loki)
- east (enhanced adult sensory threshold)
- otu (ovarian tumor)
- Afti (Aftiphilin)
- H (Hairless)
- Top1 (Topoisomerase 1)
- Usp7 (Ubiquitin-specific protease 7)
- Brca2 (BRCA2, DNA repair associated)
- cno (canoe)
- yem (yemanuclein)
- Ubr3 (Ubr3 ubiquitin ligase)
- asp (abnormal spindle)
- Polr2A (RNA polymerase II subunit A)
- mud (mushroom body defect)
- Ada2b (transcriptional Adaptor 2b)
- PolD1 (DNA polymerase delta subunit 1)
- Blm (Bloom syndrome helicase)
- Sirt1 (Sirtuin 1)
- tws (twins)
- Jabba (jabba)
- srl (spargel)
- Kdm5 (Lysine demethylase 5)
- Tlk (Tousled-like kinase)
- Ranbp21 (Ranbp21)
- ADD1 (ADD domain-containing protein 1)
- elg1 (enhanced level of genomic instability 1)
- osa (osa)
- dom (domino)
- slmb (supernumerary limbs)
- tral (trailer hitch)
- hang (hangover)
- mu2 (mutator 2)
- Pxt (Peroxinectin-like)
- E23 (Early gene at 23)
- ago (archipelago)
- lola (longitudinals lacking)
- spn-E (spindle E)
- grp (grapes)
- Etl1 (Etl1)
- Hsf (Heat shock factor)
- mus101 (mutagen-sensitive 101)
- fs(1)h (female sterile (1) homeotic)
- Girdin (girdin)
- ovo (ovo)
- wisp (wispy)
- AP-1gamma (Adaptor Protein complex 1, gamma subunit)
- kis (kismet)
- Rbf (Retinoblastoma-family protein)
- rig (rigor mortis)
- Gyc76C (Guanylyl cyclase at 76C)
- PDZ-GEF (PDZ domain-containing guanine nucleotide exchange factor)
- dco (discs overgrown)
- Rme-8 (Receptor mediated endocytosis 8)
- Tao (Tao)
- Fs(2)Ket (Female sterile (2) Ketel)
- rno (rhinoceros)
- hop (hopscotch)
- alphaTub67C (alpha-Tubulin at 67C)
- NSD (Nuclear receptor binding SET domain protein)
- slpr (slipper)
- nej (nejire)
- jvl (javelin-like)
- Cenp-C (Centromeric protein-C)
- btz (barentsz)
- G9a (G9a)
- mnb (minibrain)
- mahe (maheshvara)
- Pcl (Polycomblike)
- fs(1)N (female sterile (1) Nasrat)
- Duox (Dual oxidase)
- CycE (Cyclin E)
- RecQ5 (RecQ5 helicase)
- Jarid2 (Jumonji, AT rich interactive domain 2)
- g (garnet)
- Sas-4 (Spindle assembly abnormal 4)
- CTCF (CTCF)
- BicD (Bicaudal D)
- da (daughterless)
- Sfmbt (Scm-related gene containing four mbt domains)
- SRPK (SR Protein Kinase)
- stx (stuxnet)
- Tl (Toll)
- spd-2 (spindle defective 2)
- Nost (Nostrin)
- ssp2 (short spindle 2)
- Nup358 (Nucleoporin 358kD)
- skd (skuld)
- lin (lines)
- Topors (Topoisomerase I-interacting protein)
- cal1 (chromosome alignment defect 1)
- dx (deltex)
- Chd1 (Chromodomain-helicase-DNA-binding protein 1)
- zld (zelda)
- SoYb (Sister of Yb)
- smg (smaug)
- msk (moleskin)
- Set8 (SET domain containing 8)
- bru1 (bruno 1)
- Mgtor (Megator)
- mask (multiple ankyrin repeats single KH domain)
- Grip84 (Gamma-tubulin ring protein 84)
- Ptp69D (Protein tyrosine phosphatase 69D)
- Scm (Sex comb on midleg)
- qin (qin)
- woc (without children)
- rictor (rapamycin-insensitive companion of Tor)
- fs(1)M3 (female sterile (1) M3)
- chif (chiffon)
- nito (spenito)
- Capr (Caprin)
- Gug (Grunge)
- Sec16 (Secretory 16)
- msl-1 (male-specific lethal 1)
- Nup153 (Nucleoporin 153kD)
- CG6927 (uncharacterized protein)
- raptor (raptor)
- CycA (Cyclin A)
- rin (rasputin)
- E(bx) (Enhancer of bithorax)
- gwl (greatwall)
- Larp7 (La related protein 7)
- rdx (roadkill)
- tor (torso)

Gene set: germarium-derived oocyte differentiation (GO:0030706)
